# EFO27

Organism: Homo sapiens
Source: Harmonizome dataset CCLE Cell Line Gene CNV Profiles
Set type: cell line
Association: gene-cell line associations by copy number variation of gene across cell lines
Measurement: copy number variation by microarray

Human ovary adenocarcinoma cell line; established from the solid omental metastasis of a mucinous papillary adenocarcinoma of the ovary of a 36-year-old woman in 1979. (BRENDA Tissue and Enzyme Source Ontology, BTO_0002033)

High copy number (103):
LCN8, LCN15, RABL6, CCDC183, CCDC183-AS1, TMEM141, SNHG7, SNORA17B, DIPK1B, LCN10, LCN6, SNORA17A, LOC100128593, ARHGAP11A, AGPAT2, MIR126, EGFL7, MIR4674, EXD3, TTC28, PRKACG, TMEM252, FXN, PABIR1, USP8,
USP50, PGM5-AS1, MIR204, BANCR, CFAP95-DT, SMC5-DT, PTAR1, CFAP95, MAMDC2-AS1, ENTREP1, MAMDC2, CEMIP2, C9orf57, GDA, SMC5, KLF9, PGM5, ABHD17B, C9orf85, ZFAND5, TRPM3, TMC1, ALDH1A1, RASEF, RFK,
RPSAP9, MIR548AU, NMRK1, OSTF1, PIP5K1B, TLE4, PGM5P2, C9orf40, CARNMT1, UBQLN1, IDNK, FOXB2, PSAT1, TLE1, GCNT1, VPS13A-AS1, RORB, ZNG1F, FOXD4L6, PCA3, DOCK10, LOC440896, VPS13A, PRUNE2, TRPM6,
RCAN2, SPATA31D1, SPATA31D4, SPATA31D3, SPATA31D5P, GNA14, HNRNPK, MIR7-1, RMI1, QNG1, GKAP1, FLJ20518, ANXA1, FRMD3, NUTM2G, ANKRD20A4P, PCSK5, SLC28A3, BRINP1, IER5L, C9orf50, ASB6, NTMT1, SH3GLB2, DOLPP1,
MIGA2, CRAT, PTPA

Low copy number (109):
GAB2 USP35 ACTN2 TRPS1 CFHR1 TMEM236 MIR511 PROM1 LOC100507346 MRC1 DENND2B CABIN1 PTCH1 NRXN1 UNC13C SNX29 FAM138A BAG1 SPINK4 AQP7 NFX1 CHMP5 DNAJA1 NRXN3 SMU1
CCDC107 SIT1 ARHGEF39 RMRP MIR4667 CD72 TESK1 CIMIP2B CA9 TPM2 TLN1 CREB3 GBA2 NPR2 RGP1 MSMP HINT2 FAM221B SPAG8 HRCT1 SPAAR TMEM8B OR13J1 OR2S2 DCAF12
AQP3 ATP8B5P HSPA6 FCGR2A B4GALT1 SUGT1P1 ANKRD18B ANXA2P2 PTENP1 PRSS3 UBAP1 SPMIP6 MYORG NUDT2 SPATA31F2P DNAJB5 PIGO FANCG ATOSB VCP STOML2 CFHR3 SPATA31G1 SPATA31F1 CCL21
CCL27 CCL19 IL11RA CNTFR-AS1 PHF24 NOL6 SNORD121A ENHO KIF24 DNAI1 FAM219A CCIN RPP25L UNC13B GNE GALT SIGMAR1 APTX RECK RNF38 CLTA RUSC2 UBE2R2 DCTN3 ARID3C
MELK GPC5 TMEM215 MIR4540 MIR4475 CNTFR TAF1L UBAP2 GLIPR2
